# sensitive to lithium chloride and sodium dodecyl sulfate (part 3 of 3)

Organism: Schizosaccharomyces pombe
Source: PomBase single-locus phenotype annotations

A phenotype observed in the vegetative growth phase of the life cycle in which cells show increased sensitivity to a combination of lithium chloride and sodium dodecyl sulfate. Cells stop growing (and may die) at concentrations of lithium chloride and sodium dodecyl sulfate that allow wild type cells to grow.

Genes whose perturbation gives this phenotype, continued:
- vps32: vps32delta (deletion, cell growth assay) PMID:37787768
- ash2: ash2delta (deletion, cell growth assay) PMID:37787768
- SPOM_SPBC1773.12: SPBC1773.12delta (deletion, cell growth assay) PMID:37787768
- mug166: mug166delta (deletion, cell growth assay) PMID:37787768
- tls1: tls1delta (deletion, cell growth assay) PMID:37787768
- nup60: nup60delta (deletion, cell growth assay) PMID:37787768
- plp1: plp1delta (deletion, cell growth assay) PMID:37787768
- glt1: glt1delta (deletion, cell growth assay) PMID:37787768
- mug100: mug100delta (deletion, cell growth assay) PMID:37787768
- rec6 (meiotic recombination protein Rec6): rec6delta (deletion, cell growth assay) PMID:37787768
- rps23: rps23delta (deletion, cell growth assay) PMID:37787768
- pli1: pli1delta (deletion, cell growth assay) PMID:37787768
- dss4: dss4delta (deletion, cell growth assay) PMID:37787768
- srm1: srm1delta (deletion, cell growth assay) PMID:37787768
- SPOM_SPAC29E6.07: SPAC29E6.07delta (deletion, cell growth assay) PMID:37787768
- seh1: seh1delta (deletion, cell growth assay) PMID:37787768
- SPOM_SPAC323.04: SPAC323.04delta (deletion, cell growth assay) PMID:37787768
- lin1: lin1delta (deletion, cell growth assay) PMID:37787768
- ppk26 (PAN complex subunit Ppk26): pan302delta (deletion, cell growth assay) PMID:37787768
- SPOM_SPCC126.01C: SPCC126.01cdelta (deletion, cell growth assay) PMID:37787768
- arp10: arp10delta (deletion, cell growth assay) PMID:37787768
- tor1: tor1delta (deletion, cell growth assay) PMID:37787768
- SPOM_SPAC1952.08C (pyridoxamine 5'-phosphate oxidase): SPAC1952.08cdelta (deletion, cell growth assay) PMID:37787768
- gcd1: gcd1delta (deletion, cell growth assay) PMID:37787768
- SPOM_SPBC16E9.20: SPBC16E9.20delta (deletion, cell growth assay) PMID:37787768
- trm10: trm10delta (deletion, cell growth assay) PMID:37787768
- bxi1: bxi1delta (deletion, cell growth assay) PMID:37787768
- atg14: atg14delta (deletion, cell growth assay) PMID:37787768
- SPOM_SPAC24H6.08: SPAC24H6.08delta (deletion, cell growth assay) PMID:37787768
- nfs1: nfs1delta (deletion, cell growth assay) PMID:37787768
- exg1: exg1delta (deletion, cell growth assay) PMID:37787768
- tpp2: tpp2delta (deletion, cell growth assay) PMID:37787768
- SPOM_SPBC83.16C (uncharacterized protein): SPBC83.16cdelta (deletion, cell growth assay) PMID:37787768
- trm82: trm82delta (deletion, cell growth assay) PMID:37787768
- pap1: pap1delta (deletion, cell growth assay) PMID:37787768
- SPOM_SPAC694.04C: myg1delta (deletion, cell growth assay) PMID:37787768
- moc3: moc3delta (deletion, cell growth assay) PMID:37787768
- cid13: cid13delta (deletion, cell growth assay) PMID:37787768
- csc4: csc4delta (deletion, cell growth assay) PMID:37787768
- SPOM_SPAC607.07C: SPAC607.07cdelta (deletion, cell growth assay) PMID:37787768
- lag1: lag1delta (deletion, cell growth assay) PMID:37787768
- pmp3 (plasma membrane proteolipid Pmp3): pmp3delta (deletion, cell growth assay) PMID:37787768
- gcn20: gcn20delta (deletion, cell growth assay) PMID:37787768
- mat3-Mi (mating type M-specific polypeptide Mi at silenced MAT3 locus): mat3-Midelta (deletion, cell growth assay) PMID:37787768
- SPOM_SPAC6F6.13C: SPAC6F6.13cdelta (deletion, cell growth assay) PMID:37787768
- ker1: ker1delta (deletion, cell growth assay) PMID:37787768
- abc3: abc3delta (deletion, cell growth assay) PMID:37787768
- mid2: mid2delta (deletion, cell growth assay) PMID:37787768
- rpl26: rpl26delta (deletion, cell growth assay) PMID:37787768
- csr102: csr102delta (deletion, cell growth assay) PMID:37787768
- atp25: atp25delta (deletion, cell growth assay) PMID:37787768
- SPOM_SPAC2H10.04: SPAC2H10.04delta (deletion, cell growth assay) PMID:37787768
- trm1: trm1delta (deletion, cell growth assay) PMID:37787768
- dpc13 (protein dpc13): dpc13delta (deletion, cell growth assay) PMID:37787768
- lnp1: lnp1delta (deletion, cell growth assay) PMID:37787768
- oca8: oca8delta (deletion, cell growth assay) PMID:37787768
- tcb2: tcb2delta (deletion, cell growth assay) PMID:37787768
- nrg1: nrg1delta (deletion, cell growth assay) PMID:37787768
- cwf12: cwf12delta (deletion, cell growth assay) PMID:37787768
- SPOM_SPAC222.17: SPAC222.17delta (deletion, cell growth assay) PMID:37787768
- kri1: kri1delta (deletion, cell growth assay) PMID:37787768
- rec11: rec11delta (deletion, cell growth assay) PMID:37787768
- SPOM_SPCC16C4.04: pex26delta (deletion, cell growth assay) PMID:37787768
- SPOM_SPAC1565.03: SPAC1565.03delta (deletion, cell growth assay) PMID:37787768
- pos5: pos5delta (deletion, cell growth assay) PMID:37787768
- btb2: btb2delta (deletion, cell growth assay) PMID:37787768
- vps38: vps38delta (deletion, cell growth assay) PMID:37787768
- ppk30: ppk30delta (deletion, cell growth assay) PMID:37787768
- pit1: pit1delta (deletion, cell growth assay) PMID:37787768
- sst4: sst4delta (deletion, cell growth assay) PMID:37787768
- fex2: fex2delta (deletion, cell growth assay) PMID:37787768
- tim18: sdh4delta (deletion, cell growth assay) PMID:37787768
- pop2: pop2delta (deletion, cell growth assay) PMID:37787768
- ach1: ach1delta (deletion, cell growth assay) PMID:37787768
- uck2: uck2delta (deletion, cell growth assay) PMID:37787768
- mix23 (protein mix23): mix23delta (deletion, cell growth assay) PMID:37787768
- dhm2 (protein dhm2): dhm2delta (deletion, cell growth assay) PMID:37787768
- rsv1: rsv1delta (deletion, cell growth assay) PMID:37787768
- wtf19: wtf19delta (deletion, cell growth assay) PMID:37787768
- dal2: dal2delta (deletion, cell growth assay) PMID:37787768
- coy1 (CASP domain-containing family protein): coy1delta (deletion, cell growth assay) PMID:37787768
- sdh2: sdh2delta (deletion, cell growth assay) PMID:37787768
- poz1: poz1delta (deletion, cell growth assay) PMID:37787768
- SPOM_SPAC9.02C: SPAC9.02cdelta (deletion, cell growth assay) PMID:37787768
- SPOM_SPAC1039.01: SPAC1039.01delta (deletion, cell growth assay) PMID:37787768
- ptc4: ptc4delta (deletion, cell growth assay) PMID:37787768
- pet127: pet127delta (deletion, cell growth assay) PMID:37787768
- rhp14 (DNA repair protein): rhp14delta (deletion, cell growth assay) PMID:37787768
- coq8: coq8delta (deletion, cell growth assay) PMID:37787768
- acb1: acb1delta (deletion, cell growth assay) PMID:37787768
- SPOM_SPAC26A3.11: SPAC26A3.11delta (deletion, cell growth assay) PMID:37787768
- lys2: lys2delta (deletion, cell growth assay) PMID:37787768
- spa1 (ornithine decarboxylase antizyme spa1): spa1delta (deletion, cell growth assay) PMID:37787768
- pph3: pph3delta (deletion, cell growth assay) PMID:37787768
- mug177: mug177delta (deletion, cell growth assay) PMID:37787768
- SPOM_SPAC23C4.04C: SPAC23C4.04cdelta (deletion, cell growth assay) PMID:37787768
- vps29: vps29delta (deletion, cell growth assay) PMID:37787768
- cig2: cig2delta (deletion, cell growth assay) PMID:37787768
- trm401: trm401delta (deletion, cell growth assay) PMID:37787768
- SPOM_SPAC9G1.07: SPAC9G1.07delta (deletion, cell growth assay) PMID:37787768
- SPOM_SPAC630.04C: SPAC630.04cdelta (deletion, cell growth assay) PMID:37787768
- snt2: snt2delta (deletion, cell growth assay) PMID:37787768
- duc1: duc1delta (deletion, cell growth assay) PMID:37787768
- erp5: erp5delta (deletion, cell growth assay) PMID:37787768
- SPOM_SPAC11D3.15: oxp1delta (deletion, cell growth assay) PMID:37787768
- cox4: cox4delta (deletion, cell growth assay) PMID:37787768
- glm2: glm2delta (deletion, cell growth assay) PMID:37787768
- SPOM_SPAC27E2.03C: ola1delta (deletion, cell growth assay) PMID:37787768
- ndk1: ndk1delta (deletion, cell growth assay) PMID:37787768
- SPOM_SPBC428.10: SPBC428.10delta (deletion, cell growth assay) PMID:37787768
- SPOM_SPCC4G3.03: SPCC4G3.03delta (deletion, cell growth assay) PMID:37787768
- SPOM_SPAC144.17C: SPAC144.17cdelta (deletion, cell growth assay) PMID:37787768
- SPOM_SPAC1805.16C: SPAC1805.16cdelta (deletion, cell growth assay) PMID:37787768
- SPOM_SPBC215.06C: SPBC215.06cdelta (deletion, cell growth assay) PMID:37787768
- rtf1: rtf1delta (deletion, cell growth assay) PMID:37787768
- trt1: trt1delta (deletion, cell growth assay) PMID:37787768
- pnc1: pnc1delta (deletion, cell growth assay) PMID:37787768
- naa50 (NatA N-acetyltransferase subunit Naa50): naa50delta (deletion, cell growth assay) PMID:37787768
- cfh1: cfh1delta (deletion, cell growth assay) PMID:37787768
- SPOM_SPAC57A10.08C: SPAC57A10.08cdelta (deletion, cell growth assay) PMID:37787768
- izh2: izh2delta (deletion, cell growth assay) PMID:37787768
- gut2: gut2delta (deletion, cell growth assay) PMID:37787768
- ght7 (hexose transporter Ght7): ght7delta (deletion, cell growth assay) PMID:37787768
- bgs2 (spore wall 1,3-beta-glucan synthase catalytic subunit Bgs2): bgs2delta (deletion, cell growth assay) PMID:37787768
- lmb1: lmb1delta (deletion, cell growth assay) PMID:37787768
- opt3: opt3delta (deletion, cell growth assay) PMID:37787768
- atp12: atp12delta (deletion, cell growth assay) PMID:37787768
- SPOM_SPAC869.04: SPAC869.04delta (deletion, cell growth assay) PMID:37787768
- ade3: ade3delta (deletion, cell growth assay) PMID:37787768
- lsb4: lsb4delta (deletion, cell growth assay) PMID:37787768
- ubx2: ubx2delta (deletion, cell growth assay) PMID:37787768
- uvi15: uvi15delta (deletion, cell growth assay) PMID:37787768
- SPOM_SPAC17A2.07C: SPAC17A2.07cdelta (deletion, cell growth assay) PMID:37787768
- tdh1: tdh1delta (deletion, cell growth assay) PMID:37787768
- duo1 (DASH complex subunit Duo1): duo1delta (deletion, cell growth assay) PMID:37787768
- SPOM_SPCC18.17C: hsm3delta (deletion, cell growth assay) PMID:37787768
- glc8: glc8delta (deletion, cell growth assay) PMID:37787768
- psy2: psy2delta (deletion, cell growth assay) PMID:37787768
- zng1: zng1delta (deletion, cell growth assay) PMID:37787768
- atg12: atg12delta (deletion, cell growth assay) PMID:37787768
- ssl1 (transcription factor TFIIH complex subunit Ssl1): ssl1delta (deletion, cell growth assay) PMID:37787768
- ptf1: ptf1delta (deletion, cell growth assay) PMID:37787768
- rho3 (Rho family GTPase Rho3): rho3delta (deletion, cell growth assay) PMID:37787768
- trm8: trm8delta (deletion, cell growth assay) PMID:37787768
- SPOM_SPCC569.06: SPCC569.06delta (deletion, cell growth assay) PMID:37787768
- ccs1 (superoxide dismutase Cu chaperone Ccs1): ccs1delta (deletion, cell growth assay) PMID:37787768
- SPOM_SPAC1705.02: SPAC1705.02delta (deletion, cell growth assay) PMID:37787768
- srp1 (pre-mRNA-splicing factor srp1): srp1delta (deletion, cell growth assay) PMID:37787768
- rpl2401: rpl2401delta (deletion, cell growth assay) PMID:37787768
- nxt1: nxt1delta (deletion, cell growth assay) PMID:37787768
- vps3: vps3delta (deletion, cell growth assay) PMID:37787768
- prt1: prt1delta (deletion, cell growth assay) PMID:37787768
- icl1: icl1delta (deletion, cell growth assay) PMID:37787768
- iec1: iec1delta (deletion, cell growth assay) PMID:37787768
- wdr21: wdr21delta (deletion, cell growth assay) PMID:37787768
- pep7: pep7delta (deletion, cell growth assay) PMID:37787768
- lsg1: lsg1delta (deletion, cell growth assay) PMID:37787768
- hip4 (histone H3.3-H4 chaperone, HIR complex subunit Hip4): hip4delta (deletion, cell growth assay) PMID:37787768
- lys12: lys12delta (deletion, cell growth assay) PMID:37787768
- cyp8: cyp8delta (deletion, cell growth assay) PMID:37787768
- rcm1: rcm1delta (deletion, cell growth assay) PMID:37787768
- sco1: sco1delta (deletion, cell growth assay) PMID:37787768
- nbs1 (Mre11 complex BRCT domain subunit Nbs1): nbs1delta (deletion, cell growth assay) PMID:37787768
- pdi5: pdi5delta (deletion, cell growth assay) PMID:37787768
- gor2: gor2delta (deletion, cell growth assay) PMID:37787768
- agp3: agp3delta (deletion, cell growth assay) PMID:37787768
- gyp10: gyp10delta (deletion, cell growth assay) PMID:37787768
- pan1: pan1delta (deletion, cell growth assay) PMID:37787768
- SPOM_SPCC70.08C (methyltransferase): SPCC70.08cdelta (deletion, cell growth assay) PMID:37787768
- pac2: pac2delta (deletion, cell growth assay) PMID:37787768
- csn5: csn5delta (deletion, cell growth assay) PMID:37787768
- mug113 (protein mug113): mug113delta (deletion, cell growth assay) PMID:37787768
- dmc1: dmc1delta (deletion, cell growth assay) PMID:37787768
- pho841: pho841delta (deletion, cell growth assay) PMID:37787768
- SPOM_SPAC1B3.02C: SPAC1B3.02cdelta (deletion, cell growth assay) PMID:37787768
- mug28: mug28delta (deletion, cell growth assay) PMID:37787768
- pas1: pas1delta (deletion, cell growth assay) PMID:37787768
- SPOM_SPBPB2B2.08: SPBPB2B2.08delta (deletion, cell growth assay) PMID:37787768
- msy1: msy1delta (deletion, cell growth assay) PMID:37787768
- gad8: gad8delta (deletion, cell growth assay) PMID:37787768
- nem2 (protein phosphatase regulator Nem2): nem2delta (deletion, cell growth assay) PMID:37787768
- pof15: pof15delta (deletion, cell growth assay) PMID:37787768
- thf1: thf1delta (deletion, cell growth assay) PMID:37787768
- fhl1: fhl1delta (deletion, cell growth assay) PMID:37787768
- rpl1902: rpl1902delta (deletion, cell growth assay) PMID:37787768
- SPOM_SPBC660.17C: SPBC660.17cdelta (deletion, cell growth assay) PMID:37787768
- hap2: hap2delta (deletion, cell growth assay) PMID:37787768
- nup184: nup184delta (deletion, cell growth assay) PMID:37787768
- sst2: sst2delta (deletion, cell growth assay) PMID:37787768
- SPOM_SPCC4B3.13: SPCC4B3.13delta (deletion, cell growth assay) PMID:37787768
- pof11: pof11delta (deletion, cell growth assay) PMID:37787768
- SPOM_SPCC320.06: SPCC320.06delta (deletion, cell growth assay) PMID:37787768
- elp2: elp2delta (deletion, cell growth assay) PMID:37787768
- pmt1: pmt1delta (deletion, cell growth assay) PMID:37787768
- art1: art1delta (deletion, cell growth assay) PMID:37787768
- nrm1: nrm1delta (deletion, cell growth assay) PMID:37787768
- phx1: phx1delta (deletion, cell growth assay) PMID:37787768
- dep1: dep1delta (deletion, cell growth assay) PMID:37787768
- dma1: dma1delta (deletion, cell growth assay) PMID:37787768
- cpc2: cpc2delta (deletion, cell growth assay) PMID:37787768
- btf3: btf3delta (deletion, cell growth assay) PMID:37787768
- SPOM_SPAC5H10.10: SPAC5H10.10delta (deletion, cell growth assay) PMID:37787768
- SPOM_SPAC694.02 (DDL60-like DEAD/DEAH box helicase): SPAC694.02delta (deletion, cell growth assay) PMID:37787768
- gid10: gid10delta (deletion, cell growth assay) PMID:37787768
- ecm33: ecm33delta (deletion, cell growth assay) PMID:37787768
- laf2 (Clr6-associated factor 2 Laf2): laf2delta (deletion, cell growth assay) PMID:37787768
- kex1: kex1delta (deletion, cell growth assay) PMID:37787768
- rga7: rga7delta (deletion, cell growth assay) PMID:37787768
- pet801: pet801delta (deletion, cell growth assay) PMID:37787768
- tim15: zim17delta (deletion, cell growth assay) PMID:37787768
- SPOM_SPCC576.02: SPCC576.02delta (deletion, cell growth assay) PMID:37787768
- sen1: sen1delta (deletion, cell growth assay) PMID:37787768
- SPOM_SPCC188.14: SPCC188.14delta (deletion, cell growth assay) PMID:37787768
- dis2: dis2delta (deletion, cell growth assay) PMID:37787768
- cta5 (Ca(2+)/Mn(2+)-transporting P-type ATPase P5 type Cta5): cta5delta (deletion, cell growth assay) PMID:37787768
- eaf6: eaf6delta (deletion, cell growth assay) PMID:37787768
- dak1: dak1delta (deletion, cell growth assay) PMID:37787768
- ski3: ski3delta (deletion, cell growth assay) PMID:37787768
- SPOM_SPAC11E3.10: SPAC11E3.10delta (deletion, cell growth assay) PMID:37787768
- ppk18: ppk18delta (deletion, cell growth assay) PMID:37787768
- tho3: tho3delta (deletion, cell growth assay) PMID:37787768
- atp4: atp4delta (deletion, cell growth assay) PMID:37787768
- SPOM_SPAC7D4.12C: SPAC7D4.12cdelta (deletion, cell growth assay) PMID:37787768
- SPOM_SPAC22H10.02: SPAC22H10.02delta (deletion, cell growth assay) PMID:37787768
- mtf2: mtf2delta (deletion, cell growth assay) PMID:37787768
- ubp4: ubp4delta (deletion, cell growth assay) PMID:37787768
- oma1: oma1delta (deletion, cell growth assay) PMID:37787768
- SPOM_SPCC613.03: ssp120delta (deletion, cell growth assay) PMID:37787768
- SPOM_SPCC126.08C: SPCC126.08cdelta (deletion, cell growth assay) PMID:37787768
- rod1: rod1delta (deletion, cell growth assay) PMID:37787768
- cdk11: cdk11delta (deletion, cell growth assay) PMID:37787768
- knh2: knh2delta (deletion, cell growth assay) PMID:37787768
- ppr5: ppr5delta (deletion, cell growth assay) PMID:37787768
- SPOM_SPAC5D6.04: SPAC5D6.04delta (deletion, cell growth assay) PMID:37787768
- SPOM_SPAPB2B4.06: SPAPB2B4.06delta (deletion, cell growth assay) PMID:37787768
- adg1: adg1delta (deletion, cell growth assay) PMID:37787768
- SPOM_SPAC607.02C: SPAC607.02cdelta (deletion, cell growth assay) PMID:37787768
- pmp1: pmp1delta (deletion, cell growth assay) PMID:37787768
- pcy1: pcy1delta (deletion, cell growth assay) PMID:37787768
- hnt1: hnt1delta (deletion, cell growth assay) PMID:37787768
- SPOM_SPAC2F3.07C: SPAC2F3.07cdelta (deletion, cell growth assay) PMID:37787768
- cwf20: cwf20delta (deletion, cell growth assay) PMID:37787768
- SPOM_SPCC569.02C: SPCC569.02cdelta (deletion, cell growth assay) PMID:37787768
- mtl16: mtl16delta (deletion, cell growth assay) PMID:37787768
- SPOM_SPBC3H7.05C: acn1delta (deletion, cell growth assay) PMID:37787768
- nrk1: nrk1delta (deletion, cell growth assay) PMID:37787768
- rhn1: rhn1delta (deletion, cell growth assay) PMID:37787768
- mam3: mam3delta (deletion, cell growth assay) PMID:37787768
- hsp16: hsp16delta (deletion, cell growth assay) PMID:37787768
- pom1: pom1delta (deletion, cell growth assay) PMID:37787768
- kgd1: kgd1delta (deletion, cell growth assay) PMID:37787768
- gto1: gto1delta (deletion, cell growth assay) PMID:37787768
- psd1 (phosphatidylserine decarboxylase Psd1): psd1delta (deletion, cell growth assay) PMID:37787768
- pvg5: pvg5delta (deletion, cell growth assay) PMID:37787768
- yea6: yea6delta (deletion, cell growth assay) PMID:37787768
- vps60: vps60delta (deletion, cell growth assay) PMID:37787768
- nup37: nup37delta (deletion, cell growth assay) PMID:37787768
- wtf20: wtf20delta (deletion, cell growth assay) PMID:37787768
- aps2: aps2delta (deletion, cell growth assay) PMID:37787768
- dre4: dre4delta (deletion, cell growth assay) PMID:37787768
- ace2: ace2delta (deletion, cell growth assay) PMID:37787768
- sal3: sal3delta (deletion, cell growth assay) PMID:37787768
- hus1: hus1delta (deletion, cell growth assay) PMID:37787768
- psl1: psl1delta (deletion, cell growth assay) PMID:37787768
- cbf12: cbf12delta (deletion, cell growth assay) PMID:37787768
- mic19: mic19delta (deletion, cell growth assay) PMID:37787768
- sdg1: sdg1delta (deletion, cell growth assay) PMID:37787768
- SPOM_SPAC6F6.19: sap34delta (deletion, cell growth assay) PMID:37787768
- pex6 (peroxin-6): pex6delta (deletion, cell growth assay) PMID:37787768
- emi5: sdh5delta (deletion, cell growth assay) PMID:37787768
- css1: css1delta (deletion, cell growth assay) PMID:37787768
- spo20 (phosphatidylinositol/phosphatidylcholine transfer protein Spo20): spo20delta (deletion, cell growth assay) PMID:37787768
- erv46 (COPII-coated vesicle-associated protein Erv46): erv46delta (deletion, cell growth assay) PMID:37787768
- spa2: spa2delta (deletion, cell growth assay) PMID:37787768
- SPOM_SPBC1E8.02: SPBC1E8.02delta (deletion, cell growth assay) PMID:37787768
- tcb3: tcb3delta (deletion, cell growth assay) PMID:37787768
- ctf8: ctf8delta (deletion, cell growth assay) PMID:37787768
- paf1: paf1delta (deletion, cell growth assay) PMID:37787768
- sds21: sds21delta (deletion, cell growth assay) PMID:37787768
- gst2: gst2delta (deletion, cell growth assay) PMID:37787768
- urm1: urm1delta (deletion, cell growth assay) PMID:37787768
- mug62 (acetyl-CoA biosynthesis protein): mug62delta (deletion, cell growth assay) PMID:37787768
- eft202: eft202delta (deletion, cell growth assay) PMID:37787768
- SPOM_SPAC1805.14: SPAC1805.14delta (deletion, cell growth assay) PMID:37787768
- gid5: gid5delta (deletion, cell growth assay) PMID:37787768
- tam11: tam11delta (deletion, cell growth assay) PMID:37787768
- mug73: mug73delta (deletion, cell growth assay) PMID:37787768
- oga1: oga1delta (deletion, cell growth assay) PMID:37787768
- dsc4: dsc4delta (deletion, cell growth assay) PMID:37787768
- wtf10: wtf10delta (deletion, cell growth assay) PMID:37787768
- SPOM_SPBC18H10.09: SPBC18H10.09delta (deletion, cell growth assay) PMID:37787768
- vhc1: vhc1delta (deletion, cell growth assay) PMID:37787768
- ctf18: ctf18delta (deletion, cell growth assay) PMID:37787768
- mus7: mus7delta (deletion, cell growth assay) PMID:37787768
- SPOM_SPBC405.03C: SPBC405.03cdelta (deletion, cell growth assay) PMID:37787768
- SPOM_SPCC757.13: SPCC757.13delta (deletion, cell growth assay) PMID:37787768
- SPOM_SPCP20C8.01C: SPCP20C8.01cdelta (deletion, cell growth assay) PMID:37787768
- vps36: vps36delta (deletion, cell growth assay) PMID:37787768
- uga1: uga1delta (deletion, cell growth assay) PMID:37787768
- rpl302 (60S ribosomal protein L3): rpl302delta (deletion, cell growth assay) PMID:37787768
- swd22: swd22delta (deletion, cell growth assay) PMID:37787768
- gst3: gst3delta (deletion, cell growth assay) PMID:37787768
- rng9: rng9delta (deletion, cell growth assay) PMID:37787768
- rqt3: rqt3delta (deletion, cell growth assay) PMID:37787768
- trm44: trm44delta (deletion, cell growth assay) PMID:37787768
- hem25: hem25delta (deletion, cell growth assay) PMID:37787768
- SPOM_SPBC651.07: SPBC651.07delta (deletion, cell growth assay) PMID:37787768
- not2: not2delta (deletion, cell growth assay) PMID:37787768
- pku80: pku80delta (deletion, cell growth assay) PMID:37787768
- vps17: vps17delta (deletion, cell growth assay) PMID:37787768
- mtg1: mtg1delta (deletion, cell growth assay) PMID:37787768
- SPOM_SPCC645.12C: SPCC645.12cdelta (deletion, cell growth assay) PMID:37787768
- cox19: cox19delta (deletion, cell growth assay) PMID:37787768
- apl4: apl4delta (deletion, cell growth assay) PMID:37787768
- ppa3: ppa3delta (deletion, cell growth assay) PMID:37787768
- chl1: chl1delta (deletion, cell growth assay) PMID:37787768
- SPOM_SPBC56F2.05C (transcription factor): SPBC56F2.05cdelta (deletion, cell growth assay) PMID:37787768
- rps401: rps401delta (deletion, cell growth assay) PMID:37787768
- mug132: mug132delta (deletion, cell growth assay) PMID:37787768
- SPOM_SPAC11D3.19 (uncharacterized protein): SPAC11D3.19delta (deletion, cell growth assay) PMID:37787768
- ppk38: ppk38delta (deletion, cell growth assay) PMID:37787768
- csn2: csn2delta (deletion, cell growth assay) PMID:37787768
- emc10: emc10delta (deletion, cell growth assay) PMID:37787768
- SPOM_SPBC1861.05 (carbohydrate kinase): SPBC1861.05delta (deletion, cell growth assay) PMID:37787768
- mug24: mug24delta (deletion, cell growth assay) PMID:37787768
- ypt7 (GTPase Ypt7): ypt7delta (deletion, cell growth assay) PMID:37787768
- sib3: sib3delta (deletion, cell growth assay) PMID:37787768
- hst4: hst4delta (deletion, cell growth assay) PMID:37787768
- saf1: saf1delta (deletion, cell growth assay) PMID:37787768
- spo9: spo9delta (deletion, cell growth assay) PMID:37787768
- dap1: dap1delta (deletion, cell growth assay) PMID:37787768
- ecm29: ecm29delta (deletion, cell growth assay) PMID:37787768
- SPOM_SPAC18B11.09C: SPAC18B11.09cdelta (deletion, cell growth assay) PMID:37787768
- sst6: sst6delta (deletion, cell growth assay) PMID:37787768
- atg24: atg24delta (deletion, cell growth assay) PMID:37787768
- myo1: myo1delta (deletion, cell growth assay) PMID:37787768
- cid1: cid1delta (deletion, cell growth assay) PMID:37787768
- lys9: lys9delta (deletion, cell growth assay) PMID:37787768
- ubi3: ubi3delta (deletion, cell growth assay) PMID:37787768
- hgh1: hgh1delta (deletion, cell growth assay) PMID:37787768
- mcp3: mcp3delta (deletion, cell growth assay) PMID:37787768
- siw14: siw14delta (deletion, cell growth assay) PMID:37787768
- sry1: sry1delta (deletion, cell growth assay) PMID:37787768
- ppm1: ppm1delta (deletion, cell growth assay) PMID:37787768
- vps41: vps41delta (deletion, cell growth assay) PMID:37787768
- pex13: pex13delta (deletion, cell growth assay) PMID:37787768
- rps1501: rps1501delta (deletion, cell growth assay) PMID:37787768
- inp53: inp53delta (deletion, cell growth assay) PMID:37787768
- sib1: sib1delta (deletion, cell growth assay) PMID:37787768
- caa1: caa1delta (deletion, cell growth assay) PMID:37787768
- gyp1: gyp1delta (deletion, cell growth assay) PMID:37787768
- SPOM_SPAC4H3.04C: SPAC4H3.04cdelta (deletion, cell growth assay) PMID:37787768
- efm4: efm4delta (deletion, cell growth assay) PMID:37787768
- alx1: alx1delta (deletion, cell growth assay) PMID:37787768
- mrs3: mrs3delta (deletion, cell growth assay) PMID:37787768
- mug129: mug129delta (deletion, cell growth assay) PMID:37787768
- mug116: mug116delta (deletion, cell growth assay) PMID:37787768
- trm12: trm12delta (deletion, cell growth assay) PMID:37787768
- pmd1: pmd1delta (deletion, cell growth assay) PMID:37787768
- emc6: emc6delta (deletion, cell growth assay) PMID:37787768
- cao2: cao2delta (deletion, cell growth assay) PMID:37787768
- mug96: mug96delta (deletion, cell growth assay) PMID:37787768
- aim41: aim41delta (deletion, cell growth assay) PMID:37787768
- aip1: aip1delta (deletion, cell growth assay) PMID:37787768
- dbl2: dbl2delta (deletion, cell growth assay) PMID:37787768
- vip1: vip1delta (deletion, cell growth assay) PMID:37787768
- bch1: bch1delta (deletion, cell growth assay) PMID:37787768
- SPOM_SPBC14F5.10C: SPBC14F5.10cdelta (deletion, cell growth assay) PMID:37787768
- gpi7: gpi7delta (deletion, cell growth assay) PMID:37787768
- dga1: dga1delta (deletion, cell growth assay) PMID:37787768
- ubc14: ubc14delta (deletion, cell growth assay) PMID:37787768
- SPOM_SPACUNK4.17: SPACUNK4.17delta (deletion, cell growth assay) PMID:37787768
- mri1 (methylthioribose-1-phosphate isomerase): mri1delta (deletion, cell growth assay) PMID:37787768
- SPOM_SPAC13G7.09C: SPAC13G7.09cdelta (deletion, cell growth assay) PMID:37787768
- mpp6: mpp6delta (deletion, cell growth assay) PMID:37787768
- kgd2: kgd2delta (deletion, cell growth assay) PMID:37787768
- SPOM_SPCC736.13: SPCC736.13delta (deletion, cell growth assay) PMID:37787768
- SPOM_SPAP27G11.14C: SPAP27G11.14cdelta (deletion, cell growth assay) PMID:37787768
- nta1: nta1delta (deletion, cell growth assay) PMID:37787768
- swd1: swd1delta (deletion, cell growth assay) PMID:37787768
- SPOM_SPCC794.16: SPCC794.16delta (deletion, cell growth assay) PMID:37787768
- rga1: rga1delta (deletion, cell growth assay) PMID:37787768
- nop12: nop12delta (deletion, cell growth assay) PMID:37787768
- cpp1: cpp1delta (deletion, cell growth assay) PMID:37787768
- get2: get2delta (deletion, cell growth assay) PMID:37787768
- erp2: erp2delta (deletion, cell growth assay) PMID:37787768
- cyc1: cyc1delta (deletion, cell growth assay) PMID:37787768
- cyt1 (cytochrome c1 Cyt1): cyt1delta (deletion, cell growth assay) PMID:37787768
- gdh1: gdh1delta (deletion, cell growth assay) PMID:37787768
- cmc1: cmc2delta (deletion, cell growth assay) PMID:37787768
- SPOM_SPAC1952.06C: SPAC1952.06cdelta (deletion, cell growth assay) PMID:37787768
- alp14: alp14delta (deletion, cell growth assay) PMID:37787768
- prr1: prr1delta (deletion, cell growth assay) PMID:37787768
- htd2: htd2delta (deletion, cell growth assay) PMID:37787768
- gid2: gid2delta (deletion, cell growth assay) PMID:37787768
- hem12: hem12delta (deletion, cell growth assay) PMID:37787768
- rpl3602: rpl3602delta (deletion, cell growth assay) PMID:37787768
- SPOM_SPBC530.11C: SPBC530.11cdelta (deletion, cell growth assay) PMID:37787768
- aly1 (arrestin-related trafficking adapter): aly1delta (deletion, cell growth assay) PMID:37787768
- rhp18: rhp18delta (deletion, cell growth assay) PMID:37787768
- sib2: sib2delta (deletion, cell growth assay) PMID:37787768
- SPOM_SPAC186.08C (L-lactate dehydrogenase): ldh1delta (deletion, cell growth assay) PMID:37787768
- cbp4: cbp4delta (deletion, cell growth assay) PMID:37787768
- sdc1 (Set1C complex and Lid2 complex subunit, Dpy-30 domain Sdc1): sdc1delta (deletion, cell growth assay) PMID:37787768
- mit1: mit1delta (deletion, cell growth assay) PMID:37787768
- aar2: aar2delta (deletion, cell growth assay) PMID:37787768
- ctr1: ctr1delta (deletion, cell growth assay) PMID:37787768
- SPOM_SPCC24B10.20: SPCC24B10.20delta (deletion, cell growth assay) PMID:37787768
- atg20: atg20delta (deletion, cell growth assay) PMID:37787768
- pex19: pex19delta (deletion, cell growth assay) PMID:37787768
- dsc2: dsc2delta (deletion, cell growth assay) PMID:37787768
- mrc1: mrc1delta (deletion, cell growth assay) PMID:37787768
- cdc73: cdc73delta (deletion, cell growth assay) PMID:37787768
- igo1: igo1delta (deletion, cell growth assay) PMID:37787768
- pck1: pck1delta (deletion, cell growth assay) PMID:37787768
- uro1: uro1delta (deletion, cell growth assay) PMID:37787768
- atg6: atg6delta (deletion, cell growth assay) PMID:37787768
- klp9: klp9delta (deletion, cell growth assay) PMID:37787768
- stb3 (DNA-binding transcription factor Stb3): stb3delta (deletion, cell growth assay) PMID:37787768
- vtc4 (transporter chaperone complex subunit vtc4): vtc4delta (deletion, cell growth assay) PMID:37787768
- SPOM_SPAPB1A10.05: SPAPB1A10.05delta (deletion, cell growth assay) PMID:37787768

Identifier: FYPO:0009086
Synonyms: hypersensitive to lithium chloride and SDS; hypersensitive to lithium chloride and sodium dodecyl sulfate; sensitive to lithium chloride and SDS; sensitive to lithium chloride and SDS during vegetative growth; sensitive to lithium chloride and SDS in combination; sensitive to lithium chloride and sodium dodecyl sulfate during vegetative growth
Parent terms: is a increased sensitivity to chemical during vegetative growth
